microRNA set: BCAS4
Species: Homo sapiens
Database: miEAA, miRTarBase mature

microRNAs (91):
hsa-let-7b-5p, hsa-miR-1-3p, hsa-miR-106a-5p, hsa-miR-106b-5p, hsa-miR-1207-5p, hsa-miR-1224-3p, hsa-miR-1225-3p, hsa-miR-1228-3p, hsa-miR-1233-3p, hsa-miR-1260a, hsa-miR-1260b, hsa-miR-150-5p, hsa-miR-17-5p, hsa-miR-1827, hsa-miR-186-3p, hsa-miR-1909-3p, hsa-miR-1915-3p, hsa-miR-196a-3p, hsa-miR-20a-5p, hsa-miR-20b-5p, hsa-miR-218-5p, hsa-miR-2278, hsa-miR-302a-3p, hsa-miR-302b-3p, hsa-miR-302c-3p,
hsa-miR-302d-3p, hsa-miR-302e, hsa-miR-31-5p, hsa-miR-3120-5p, hsa-miR-3155a, hsa-miR-3155b, hsa-miR-3160-3p, hsa-miR-340-3p, hsa-miR-3612, hsa-miR-3664-5p, hsa-miR-372-3p, hsa-miR-373-3p, hsa-miR-4438, hsa-miR-4468, hsa-miR-4487, hsa-miR-4522, hsa-miR-455-3p, hsa-miR-4684-5p, hsa-miR-4695-5p, hsa-miR-4714-3p, hsa-miR-4726-3p, hsa-miR-4731-5p, hsa-miR-4763-3p, hsa-miR-4771, hsa-miR-484,
hsa-miR-5089-5p, hsa-miR-512-3p, hsa-miR-519d-3p, hsa-miR-520a-3p, hsa-miR-520b-3p, hsa-miR-520c-3p, hsa-miR-520d-3p, hsa-miR-520e-3p, hsa-miR-520g-3p, hsa-miR-520h, hsa-miR-526b-3p, hsa-miR-532-3p, hsa-miR-558, hsa-miR-5589-5p, hsa-miR-5702, hsa-miR-619-5p, hsa-miR-6499-3p, hsa-miR-650, hsa-miR-6501-3p, hsa-miR-6504-3p, hsa-miR-6506-5p, hsa-miR-6510-3p, hsa-miR-6516-5p, hsa-miR-665, hsa-miR-6722-3p,
hsa-miR-6749-3p, hsa-miR-6764-5p, hsa-miR-6778-3p, hsa-miR-6784-3p, hsa-miR-6808-5p, hsa-miR-6814-5p, hsa-miR-6827-3p, hsa-miR-6840-3p, hsa-miR-6862-3p, hsa-miR-6888-3p, hsa-miR-6893-5p, hsa-miR-7151-3p, hsa-miR-93-5p, hsa-miR-937-5p, hsa-miR-939-3p, hsa-miR-940
